# RBSN (rabenosyn, RAB effector)

Organism: Homo sapiens
Source: ChEA3 tissue library, prostate
Content: genes co-expressed with the factor in samples of this tissue

Co-expressed genes (300):
ARIH2, CLASP2, TOP2B, SF3B1, GIGYF2, UBR3, RBM5, IL17RD, ZNF197, INPP4A, QTMAN, NPHP1, SCRN3, RBM6, IQSEC1, ELMOD3, IFT172, SETD5, MYO7B, KAT6A, CAPN7, ANKMY1, HHLA2, WDR48, ZNF445,
TTC21A, CSMD3, C2orf68, KANSL3, PCDHB11, CACNA1E, BSN, RPP14, KCTD18, CDK15, COL6A6, ZNF844, NEK4, CCDC150, LRRTM4, HEATR5B, USF3, ALS2, C3orf62, FBLN7, RBM28, ZNF514, CLNK, ZNF549, NR2C2,
USH2A, WDR33, PPIP5K2, MAGI1, TACR1, ACVR2B, ZNF619, SSBP2, CATSPERT, SLC23A3, AGAP1, MCF2L2, DNAH6, CCDC66, SLC4A5, ZNF264, TAMM41, TMEM127, LCLAT1, ABCG5, CENPC, SPEF2, OXNAD1, ZNF638, HEMK1,
SH3RF3, NBAS, SPICE1, ALMS1, MGAT4C, NGLY1, ECEL1, FAM228B, ZNF90P1, SENP7, CSRNP3, EXOG, LIMD1, HDAC4, OGG1, LDHAL6CP, ZNF471, TCTN1, PPP4R3B, RABL2A, RNF144A, ADAMTSL3, KIAA1328, SLC9C2, FTOP1,
PIKFYVE, HYCC2, ZNF621, IRGQ, REDIC1, FAM78B, ASTN2, TOGARAM2, PLEKHM3, ASB3, CARF, AP5S1, SETD2, EFCAB3, CLEC4F, TMEM45A, DENND6A, RPS6KA5, SFT2D2, ORC4, RFX8, MLPH, CDK4P1, WHAMMP2, ATP10B,
ZSCAN22, GRM2, KPNA5, OXER1, TRPM6, ANKRD53, ZPBP2, TCAF2, LY75, GAB1, COLQ, REXO1L1P, RANBP2, ZNF620, ANKRD36BP2, GOLGA4, TBCK, CXCR2P1, WDR19, ESPNL, TMEM182, RP11-153M7.3, GCKR, CTNND2, FTO,
RP11-694I15.7, PLCL2, MFSD6, GYPE, MAP3K19, AC063976.7, TBC1D8B, EN1, BLOC1S6, AC009299.4, HTR2B, TGOLN2, PCDHB13, ATP2B2, ITPR1, SULT1B1, AC093162.5, TMEM192, HIBCH, NCOA2, ULK4, RABGAP1L, MRPS5, RCOR3, PGAP1,
ADGRF3, RPAP2, CYSLTR1, SLC9A4, ZNF639, MORC4, CCR3, AC110926.4, CCR5, ZNF493, CRYBA2, M1AP, AHSA2P, LYG1, TNN, MIPOL1, ICA1L, ANKAR, ZGRF1, TRIM71, DLX1, MCFD2, ZNF7, KIAA2012, MED9,
KCNE4, DRC9, BIRC6, PDE12, KIDINS220, SLC9A7, RILPL2, PGM5P2, SLC11A1, DCHS2, GUSBP3, AP000705.8, RDH16, PARD3B, WDPCP, MZB1, CEP68, TRAPPC11, RP11-290L7.5, OR7E91P, DMRTC2, FRK, SNRK, RBM44, DHX57,
DNAJC27, SATB2, WDFY1, XXCOS-LUCA11.5, CCDC127, CFAP54, RP11-646I6.3, ATP5F1AP10, ROBO2, FAM241A, PARP15, PTPN4, ZC3H11D, COL5A2, DNAJC10, C4orf36, FSIP2, CDH9, FMO3, PAIP2B, ZNF665, KIAA1143, SCART1, KIAA0825, CD207,
NEK10, AXDND1, UCN, RUFY4, HERC2P9, TMEM131, CIMIP2C, CDKL5, DRC8, EFCAB6, REV1, ATP9B, ZNF80, DRC1, CES3, RP11-455G16.1, MRPS18AP1, KIF5C, RFTN2, FAM227A, ZNF519, ASPRV1, INTU, PRRT3, HNF4A,
CIB4, SLC35E3, SENP5, TRIM52, FCAR, CCR1, HTN1, SHISA9, UTS2B, TRNT1, ARHGAP31, SLC4A8, TVP23A, FAM193A, FAHD2CP, FNBP1P1, FCRLA, ANKRD17, ORC2, TPH2, GALNT13, PHF3, NRADDP, GOLGB1, UBR5
